oculogyric crisis
Homo sapiens, Rat Genome Database disease ontology annotations

A focal dystonia that is characterized by a prolonged involuntary upward deviation of the eyes.

Identifier: DOID:0050842
Parent terms: is a focal dystonia
Evidence codes: IAGP association of genotype and phenotype

Genes annotated directly (3):
- ATP1A3 (ATPase Na+/K+ transporting subunit alpha 3): IAGP from ClinVar PMID:15260953
- EZH1 (enhancer of zeste 1 polycomb repressive complex 2 subunit): IAGP from ClinVar PMID:25741868
- LIG3 (DNA ligase 3): IAGP from ClinVar PMID:25741868
